# Pituitary adenoma

Organism: Homo sapiens
Source: Human Phenotype Ontology gene annotations

A benign epithelial tumor derived from intrinsic cells of the adenohypophysis (anterior pituitary).

Genes with this phenotype in their diseases (36):
- IDH1 (isocitrate dehydrogenase (NADP(+)) 1): Maffucci syndrome (ORPHA:163634, occasional)
- POLD1 (DNA polymerase delta 1, catalytic subunit): Familial colorectal cancer Type X (ORPHA:440437, occasional)
- GPR101 (G protein-coupled receptor 101): pituitary adenoma, growth hormone-secreting, 2 (OMIM:300943); Chromosome Xq26.3 Duplication Syndrome (OMIM:300942, 21/26)
- NPAT (nuclear protein, coactivator of histone transcription): Familial colorectal cancer Type X (ORPHA:440437, occasional)
- GNAS (GNAS complex locus): McCune-Albright syndrome (OMIM:174800); Cushing syndrome due to bilateral macronodular adrenocortical disease (ORPHA:189427, very rare)
- RPS20 (ribosomal protein S20): Familial colorectal cancer Type X (ORPHA:440437, occasional)
- POLE (DNA polymerase epsilon, catalytic subunit): Familial colorectal cancer Type X (ORPHA:440437, occasional)
- KDM1A (lysine demethylase 1A): Cushing syndrome due to bilateral macronodular adrenocortical disease (ORPHA:189427, very rare)
- MSH2 (mutS homolog 2): Lynch syndrome (ORPHA:144, occasional)
- ATM (ATM serine/threonine kinase): Familial colorectal cancer Type X (ORPHA:440437, occasional)
- USP8 (ubiquitin specific peptidase 8): ACTH-secreting pituitary adenoma (OMIM:219090)
- APC (APC regulator of Wnt signaling pathway): Familial adenomatous polyposis (ORPHA:733, very rare)
- EPCAM (epithelial cell adhesion molecule): Lynch syndrome (ORPHA:144, occasional)
- CDH23 (cadherin related 23): pituitary adenoma 5 (OMIM:617540)
- CHEK2 (checkpoint kinase 2): Familial colorectal cancer Type X (ORPHA:440437, occasional)
- KRAS (KRas proto-oncogene, GTPase): Lynch syndrome (ORPHA:144, occasional)
- CDKN1B (cyclin dependent kinase inhibitor 1B): Multiple endocrine neoplasia type 1 (ORPHA:652, frequent); multiple endocrine neoplasia type 4 (OMIM:610755); Multiple endocrine neoplasia type 4 (ORPHA:276152, frequent)
- MSH6 (mutS homolog 6): Lynch syndrome (ORPHA:144, occasional)
- PRKAR1A (protein kinase cAMP-dependent type I regulatory subunit alpha): Carney complex, type 1 (OMIM:160980)
- PMS1 (PMS1 homolog 1, mismatch repair system component): Lynch syndrome (ORPHA:144, occasional)
- PMS2 (PMS1 homolog 2, mismatch repair system component): Lynch syndrome (ORPHA:144, occasional)
- ARMC5 (armadillo repeat containing 5): Cushing syndrome due to bilateral macronodular adrenocortical disease (ORPHA:189427, very rare)
- BMPR1A (bone morphogenetic protein receptor type 1A): Familial colorectal cancer Type X (ORPHA:440437, occasional)
- SEMA4A (semaphorin 4A): Familial colorectal cancer Type X (ORPHA:440437, occasional)
- AIP (AHR interacting HSP90 co-chaperone): growth hormone secreting pituitary adenoma 1 (OMIM:102200, 3/4); ACTH-secreting pituitary adenoma (OMIM:219090)
- TGFBR2 (transforming growth factor beta receptor 2): Lynch syndrome (ORPHA:144, occasional)
- TSC1 (TSC complex subunit 1): Tuberous sclerosis complex (ORPHA:805, very rare)
- BRCA2 (BRCA2 DNA repair associated): Familial colorectal cancer Type X (ORPHA:440437, occasional)
- PIK3CA (phosphatidylinositol-4,5-bisphosphate 3-kinase catalytic subunit alpha): Lynch syndrome (ORPHA:144, occasional)
- IDH2 (isocitrate dehydrogenase (NADP(+)) 2): Maffucci syndrome (ORPHA:163634, occasional)
- TSC2 (TSC complex subunit 2): Tuberous sclerosis complex (ORPHA:805, very rare)
- MUTYH (mutY DNA glycosylase): Familial colorectal cancer Type X (ORPHA:440437, occasional)
- MEN1 (menin 1): Multiple endocrine neoplasia type 1 (ORPHA:652, frequent); multiple endocrine neoplasia type 1 (OMIM:131100, 164/354)
- MLH1 (mutL homolog 1): Lynch syndrome (ORPHA:144, occasional)
- IFNG (interferon gamma): Tuberous sclerosis complex (ORPHA:805, very rare)
- CDKN2B (cyclin dependent kinase inhibitor 2B): Multiple endocrine neoplasia type 1 (ORPHA:652, frequent)

Further genes annotated to more specific terms (16):
ALG5, ALG9, ATRX, BICC1, BRAF, DNAJB11, GANAB, IFT140, NEK8, NR3C1, PDE11A, PKD1, PKD2, TP53, USP48, YY1

Identifier: HP:0002893
Synonyms: Noncancerous tumor in pituitary gland; Noncancerous tumour in pituitary gland; Pituitary gland adenoma
Parent terms: is a Neoplasm of the anterior pituitary
Child terms with annotated genes: Pituitary prolactin cell adenoma (6); Pituitary corticotropic cell adenoma (11); Pituitary gonadotropic cell adenoma (3); Pituitary growth hormone cell adenoma (17); Pituitary null cell adenoma (3); Pituitary thyrotropic cell adenoma (3); Pituitary macroadenoma (2)
